Organism: Homo sapiens
Source: Probes & Drugs

Targets (76):
- ABL1 (ABL proto-oncogene 1, non-receptor tyrosine kinase): biochemical pActivity 6.05
- ABL2 (ABL proto-oncogene 2, non-receptor tyrosine kinase): biochemical pActivity 5.48
- ACAD11 (acyl-CoA dehydrogenase family member 11): biochemical pActivity 5.5
- AURKA (aurora kinase A): inhibitor; biochemical pActivity 8.4; cellular pActivity 6.36; drug target
- AURKB (aurora kinase B): inhibitor; biochemical pActivity 8.03; cellular pActivity 5.29
- AURKC (aurora kinase C): biochemical pActivity 7.58
- AXL (AXL receptor tyrosine kinase): biochemical pActivity 6.36
- BCR (BCR activator of RhoGEF and GTPase): biochemical pActivity 5.85
- BLK (BLK proto-oncogene, Src family tyrosine kinase): biochemical pActivity 7.17
- BMPR1B (bone morphogenetic protein receptor type 1B): biochemical pActivity 5.67
- BMX (BMX non-receptor tyrosine kinase): biochemical pActivity 5.51
- BTK (Bruton tyrosine kinase): biochemical pActivity 5.38
- CHEK2 (checkpoint kinase 2): biochemical pActivity 5.12
- CLK2 (CDC like kinase 2): biochemical pActivity 5.5
- CLK3 (CDC like kinase 3): biochemical pActivity 5.64
- CLK4 (CDC like kinase 4): biochemical pActivity 5.6
- CSK (C-terminal Src kinase): biochemical pActivity 5.05
- CSNK2A1 (casein kinase 2 alpha 1): biochemical pActivity 5.04
- CSNK2A2 (casein kinase 2 alpha 2): biochemical pActivity 4.96
- DAPK2 (death associated protein kinase 2): biochemical pActivity 5.04
- DDR1 (discoidin domain receptor tyrosine kinase 1): biochemical pActivity 5.38
- EGFR (epidermal growth factor receptor): biochemical pActivity 5.5
- EPHA1 (EPH receptor A1): biochemical pActivity 5.75
- EPHA2 (EPH receptor A2): biochemical pActivity 6.43
- EPHA3 (EPH receptor A3): biochemical pActivity 5.68
- EPHA4 (EPH receptor A4): biochemical pActivity 6.38
- EPHA5 (EPH receptor A5): biochemical pActivity 5.85
- EPHA6 (EPH receptor A6): biochemical pActivity 6.24
- EPHA7 (EPH receptor A7): biochemical pActivity 6.0
- EPHB1 (EPH receptor B1): biochemical pActivity 6.48
- EPHB3 (EPH receptor B3): biochemical pActivity 5.46
- EPHB4 (EPH receptor B4): biochemical pActivity 6.25
- FER (FER tyrosine kinase): biochemical pActivity 5.36
- FGFR1 (fibroblast growth factor receptor 1): biochemical pActivity 5.62
- FGFR2 (fibroblast growth factor receptor 2): biochemical pActivity 5.77
- FGFR3 (fibroblast growth factor receptor 3): biochemical pActivity 5.92
- FGR (FGR proto-oncogene, Src family tyrosine kinase): biochemical pActivity 6.66
- FLT1 (fms related receptor tyrosine kinase 1): biochemical pActivity 6.0
- FLT3 (fms related receptor tyrosine kinase 3): biochemical pActivity 5.02
- FLT4 (fms related receptor tyrosine kinase 4): biochemical pActivity 5.51
- FYN (FYN proto-oncogene, Src family tyrosine kinase): biochemical pActivity 5.89
- GABRA1 (gamma-aminobutyric acid type A receptor subunit alpha1): biochemical pActivity 6.48
- GRK5 (G protein-coupled receptor kinase 5): biochemical pActivity 6.0
- HCK (HCK proto-oncogene, Src family tyrosine kinase): biochemical pActivity 5.82
- IRAK3 (interleukin 1 receptor associated kinase 3): biochemical pActivity 5.85
- KDR (kinase insert domain receptor): biochemical pActivity 6.1
- LCK (LCK proto-oncogene, Src family tyrosine kinase): biochemical pActivity 5.96
- LYN (LYN proto-oncogene, Src family tyrosine kinase): biochemical pActivity 5.85
- MAP3K4 (mitogen-activated protein kinase kinase kinase 4): biochemical pActivity 5.72
- MAPKAPK5 (MAPK activated protein kinase 5): biochemical pActivity 8.1
- MELK (maternal embryonic leucine zipper kinase): biochemical pActivity 6.25
- MERTK (MER proto-oncogene, tyrosine kinase): biochemical pActivity 6.14
- MKNK2 (MAPK interacting serine/threonine kinase 2): biochemical pActivity 7.89
- NTRK3 (neurotrophic receptor tyrosine kinase 3): biochemical pActivity 5.6
- PAK1 (p21 (RAC1) activated kinase 1): biochemical pActivity 5.0
- PDGFRA (platelet derived growth factor receptor alpha): biochemical pActivity 6.1
- PDPK1 (3-phosphoinositide dependent protein kinase 1): biochemical pActivity 6.1
- PLK1 (polo like kinase 1): biochemical pActivity 4.28
- PLK3 (polo like kinase 3): biochemical pActivity 5.2
- PLK4 (polo like kinase 4): biochemical pActivity 6.39
- PTK2 (protein tyrosine kinase 2): biochemical pActivity 5.5
- PTK2B (protein tyrosine kinase 2 beta): biochemical pActivity 5.7
- ROS1 (ROS proto-oncogene 1, receptor tyrosine kinase): biochemical pActivity 5.51
- RPS6KA1 (ribosomal protein S6 kinase A1): biochemical pActivity 5.32
- SIK1 (salt inducible kinase 1): biochemical pActivity 5.77
- SRC (SRC proto-oncogene, non-receptor tyrosine kinase): biochemical pActivity 6.1
- STK10 (serine/threonine kinase 10): biochemical pActivity 5.43
- STK17A (serine/threonine kinase 17a): biochemical pActivity 6.72
- STK17B (serine/threonine kinase 17b): biochemical pActivity 8.09
- TEC (tec protein tyrosine kinase): biochemical pActivity 6.14
- TEK (TEK receptor tyrosine kinase): biochemical pActivity 6.52
- TIE1 (tyrosine kinase with immunoglobulin like and EGF like domains 1): biochemical pActivity 5.8
- TNK1 (tyrosine kinase non receptor 1): biochemical pActivity 5.62
- TTK (TTK protein kinase): cellular pActivity 5.67
- TYRO3 (TYRO3 protein tyrosine kinase): biochemical pActivity 5.51
- YES1 (YES proto-oncogene 1, Src family tyrosine kinase): biochemical pActivity 6.58

Compound: MLN8054
